Structure: Caappd
Species: Caenorhabditis elegans
Database: Alliance of Genome Resources curated wild-type expression
Description: Embryonic cell of lineage Caappd fuses into embryonic large hypodermal syncytium hyp7.
Identifier: WBbt:0005991
Parent terms: is a embryonic cell; is a hyp7 precursor cell

Genes expressed here (1):
- pal-1 (Homeobox protein pal-1): (Nematoda Life Stage, immunohistochemistry) PMID:11133155
